# Interferon gamma receptor 1 deficiency

Organism: Homo sapiens
Source: Enrichr library Rare Diseases AutoRIF Gene Lists
Set type: genes associated with a disease
Resource: https://amp.pharm.mssm.edu/geneshot/

Genes (141):
APC, APCS, APOE, ARG1, BAX, C6, CASP1, CCL19, CCL21, CCL4, CCL5, CCR4, CD14, CD1D, CD2, CD209, CD274, CD4, CD40, CD48, CD68, CD86, CDX2, CHUK, CIITA,
COIL, CSF3R, CTLA4, CXCL10, CXCL11, CXCL13, CXCL2, CXCL9, CXCR3, CXCR4, DAB2IP, EBF1, EGFR, F2, FAH, FAS, FOXP3, FYN, GAL, GFI1, GPI, HIP1R, HOXA9, ICAM1, IFNAR1,
IFNG, IFNGR1, IFNGR2, IKBKB, IKBKE, IKBKG, IL10, IL11, IL12B, IL12RB1, IL12RB2, IL13, IL17A, IL17C, IL18, IL18R1, IL2, IL22, IL22RA2, IL27, IL33, IL4, IL6, IRAK2, IRAK4,
IRF1, IRF2, IRF9, ITGAX, JAK1, JAK2, JAK3, KIT, LGALS3, LY6D, MAP2K3, MIP, MOG, MPG, MSC, MUC2, MX1, MYD88, NAV1, NMS, NOD2, NODAL, NOS2, NTM, PDCD1,
PIP, PMS2, POLI, POTEE, PRL, PROM1, PTPN6, RAC1, RAG1, SCN11A, SOCS1, SOCS3, SOCS5, SPP1, SRC, STAT1, STAT3, STAT4, STAT6, STIM1, SYNC, TAP1, TBX21, TEC, TG,
TGFB1, THY1, TLR1, TLR2, TLR3, TLR9, TNF, TNFRSF11A, TNFRSF4, TNFSF11, TRAF1, TRAF2, TRAF6, TYK2, TYR, ZAP70
